Organism: Gallus gallus
Source: Gene Ontology annotations
Aspect: biological process
Evidence codes: IEA electronic annotation

Genes annotated directly (1):
- MYD88 (MYD88 innate immune signal transduction adaptor): involved in, IEA

GO term: toll-like receptor TLR6:TLR2 signaling pathway
The series of molecular signals initiated by a ligand binding of a heterodimeric TLR6:TLR2 complex, followed by transmission of the signal by the activated receptor, and ending with the regulation of a downstream cellular process, e.g. transcription.
Identifier: GO:0038124
Synonyms: TLR2:TLR6 signaling pathway; toll-like receptor TLR6:TLR2 signalling pathway
Parent terms: is a toll-like receptor signaling pathway
